autosomal dominant hyper-IgE syndrome 1 with recurrent infections
Homo sapiens, DISEASES (Jensen lab), knowledge channel; confidence from 1 to 5

A hyper IgE syndrome that has material basis in heterozygous mutation in the STAT3 gene on chromosome 17q21.

Identifier: DOID:3261
Synonyms: autosomal dominant HIES; Buckley syndrome; HIES1; hyper IgE recurrent infection syndrome 1; hyper-IgE recurrent infection syndrome 1, autosomal dominant; hyper-IgE recurrent infection syndrome, autosomal dominant
Parent terms: is a autosomal dominant disease; is a hyper IgE syndrome

Genes annotated directly (2):
- STAT3 (signal transducer and activator of transcription 3): confidence 5, MedlinePlus
- ZNF341 (zinc finger protein 341): confidence 5, MedlinePlus
